Curated Gene Ontology annotations of one organism
Evidence codes: EXP inferred from experiment

extracellular region (cellular component, GO:0005576)
- P0DV70 (Lycosin-I): located in, EXP PMID:22882120
- P0DV71 (Lycosin-II): located in, EXP PMID:27128941

Organism: Lycosa singoriensis
